midbrain
Homo sapiens, Harmonizome dataset GeneRIF Biological Term Annotations

The middle of the three primary divisions of the developing vertebrate brain or the corresponding part of the adult brain. (BRENDA Tissue and Enzyme Source Ontology, BTO_0000138)

Set type: biological term
Association: gene-biological term associations from literature-supported statements describing functions of genes
Measurement: association by literature curation

Genes (35):
BAX GRIN3A MIR133B AKT1 NR4A2 PITX2 CARTPT FOXA2 TOR1A BDNF IGF2 SELENOP PRKN SHH EFNB1 NTF3 DRD3 CDH2 PITX3 NUCB2 GDNF HTR1A CXCL12 NR1H3 LRRK2
PTN NR1H2 SNCB LMX1A SNCG SNCA SLC6A4 FGFR1 BMP2 SLC6A3
